Organism: Mus musculus
Source: Gene Ontology annotations
Aspect: biological process
Evidence codes: IBA biological aspect of ancestor; IC inferred by curator; IEA electronic annotation; IMP mutant phenotype; ISO sequence orthology; ISS sequence or structural similarity; NAS non-traceable author statement; TAS traceable author statement

Genes annotated directly (35):
- Klc3 (kinesin light chain 3): acts upstream of or within, TAS PMID:11319135
- Ift56: involved in, IMP PMID:25340710
- Tub (TUB bipartite transcription factor): acts upstream of or within, ISO PMID:28154160
- Nme7 (NME/NM23 family member 7): acts upstream of or within, IMP PMID:21289087
- Daw1 (dynein assembly factor with WDR repeat domains 1): acts upstream of or within positive effect, ISS
- Ift140: acts upstream of or within, IMP PMID:24619649
- Ift52: acts upstream of or within, IC PMID:19253336 | involved in, IBA
- Kif17 (kinesin family member 17): acts upstream of or within, IC PMID:23810713
- Ift22: acts upstream of or within, IC PMID:19253336
- Wdr35 (WD repeat domain 35): involved in, IEA; ISO
- Rpgr (retinitis pigmentosa GTPase regulator): involved in, IMP PMID:18579752; IBA
- Ift122: involved in, ISS; ISO
- Cilk1 (ciliogenesis associated kinase 1): involved in, IMP PMID:24797473; IBA
- Ift74: acts upstream of or within, IC PMID:19253336 | involved in, IEA
- Arl3 (ADP-ribosylation factor-like 3): acts upstream of or within, IMP PMID:21289087
- Kif3b (kinesin family member 3B): involved in, ISS; IEA; ISO
- Ift81: acts upstream of or within, IC PMID:19253336 | involved in, IEA; IBA
- Ift38: acts upstream of or within, IC PMID:19253336
- Dync2i1 (dynein 2 intermediate chain 1): involved in, IEA
- Ift54: acts upstream of or within, IC PMID:19253336 | involved in, IBA
- Ift57: acts upstream of or within, IC PMID:19253336 | involved in, IBA
- Ift80: acts upstream of or within, IC PMID:19253336
- Cep131 (centrosomal protein 131): acts upstream of or within, IMP (occurs in testis) PMID:24415959; IMP (occurs in cauda epididymis) PMID:24415959
- Ift25: acts upstream of or within, IC PMID:19253336 | involved in, IEA
- Ift27: acts upstream of or within, IC PMID:19253336 | involved in, IMP PMID:25446516; IBA; IEA; ISO
- Bbs12 (Bardet-Biedl syndrome 12): acts upstream of or within, IMP PMID:22869374
- Lca5 (Leber congenital amaurosis 5 (human)): acts upstream of or within, IMP (occurs in eye photoreceptor cell; occurs in photoreceptor layer) PMID:21606596 | involved in, IBA
- Ssna1 (SS nuclear autoantigen 1): acts upstream of or within, IMP PMID:21289087
- Fuz (fuzzy planar cell polarity protein): involved in, NAS PMID:27158779
- Ift46: acts upstream of or within, IC PMID:19253336 | involved in, IEA; IBA
- Ift70b: acts upstream of or within, IC PMID:23810713 | involved in, IBA
- Ift70a2: acts upstream of or within, IC PMID:23810713 | involved in, IBA
- Wdpcp (WD repeat containing planar cell polarity effector): involved in, NAS PMID:27158779
- Ift20: acts upstream of or within, IC PMID:19253336; IMP PMID:24619649
- Intu (inturned planar cell polarity protein): involved in, NAS PMID:27158779

Genes annotated directly: involved in, IBA (6):
Ift70a1 Dync2i2 Ift172 Lca5l Mak Ift88

Complexes and other annotated entities (1):
- CPLANE complex: involved in, NAS PMID:27158779

Further genes annotated to more specific terms (14):
Arrb1, Bbs1, Dync2h1, Dync2li1, Dynll1, Dynlt2b, Grk2, Ift43, Pcm1, Ssx2ip, Ttc21a, Ttc21b, Tulp3, Wdr19

GO term: intraciliary transport
The bidirectional movement of large protein complexes along microtubules within a cilium, mediated by motor proteins.
Identifier: GO:0042073
Synonyms: intraflagellar transport; intraflagellar transport involved in cilium organization; intraflagellar transport involved in microtubule-based flagellum organisation
Parent terms: is a transport along microtubule; part of cilium organization
Child terms with annotated genes: intraciliary anterograde transport (23); intraciliary retrograde transport (18); intraciliary transport involved in cilium assembly (7)
